Pathway: Lactose synthesis
Species: Rattus norvegicus
Database: Reactome, Enrichment Map gene sets
Identifier: R-RNO-5653890.1
Note: members projected from human orthologs

Genes (1):
Slc2a1
